GO term: mitotic spindle elongation
Species: Schizosaccharomyces pombe
Database: Gene Ontology annotations
Description: The cell cycle process in which the distance is lengthened between poles of the mitotic spindle. Mitotic spindle elongation begins during mitotic prophase and ends during mitotic anaphase B.
Identifier: GO:0000022
Synonyms: spindle elongation during mitosis
Parent terms: is a spindle elongation; is a mitotic cell cycle process; part of mitotic sister chromatid segregation; part of mitotic spindle organization
Child terms with annotated genes: mitotic spindle midzone assembly (5); mitotic spindle formation (spindle phase one) (9); mitotic spindle elongation (spindle phase three) (3)
Aspect: biological process
Evidence codes: EXP inferred from experiment; IEA electronic annotation; IMP mutant phenotype

Genes annotated directly (8):
- alp14 (microtubule polymerase alp14): involved in, IMP PMID:31618856; IEA
- ase1 (antiparallel microtubule cross-linking factor Ase1): involved in, IMP PMID:19686686
- dis1 (TOG/XMAP215 microtubule plus end tracking polymerase Dis1): involved in, IMP PMID:31618856; IEA
- klp2 (kinesin-14 family minus-end directed microtubule motor Klp2): involved in, IMP PMID:11694582; IMP PMID:23087209
- klp5 (kinesin-8 family plus-end directed microtubule motor Klp5): involved in, IMP PMID:31427431
- klp6 (kinesin-8 family plus-end directed microtubule motor Klp6): involved in, IMP PMID:31427431
- klp9 (kinesin-6 family microtubule motor protein Klp9): involved in, IMP PMID:19686686; EXP PMID:28178520
- nda3 (beta-1 tubulin): involved in, EXP PMID:6094012

Further genes annotated to more specific terms (7):
- alp7 (kinetochore-associated protein Alp7)
- cut7 (kinesin-5 family plus-end directed microtubule motor, bimC subfamily Cut7)
- dam1 (DASH complex subunit Dam1)
- gtb1 (gamma-tubulin)
- nuf2 (protein Nuf2)
- pcp1 (gamma tubulin complex linker, pericentrin/kendrin Pcp1)
- peg1 (CLASP family microtubule-associated protein)
